# regulation of cell motility

Organism: Homo sapiens
Source: Harmonizome dataset GO Biological Process Annotations 2015
Set type: biological process

Any process that modulates the frequency, rate or extent of cell motility. (Gene Ontology, GO_2000145)

Genes (584):
AAMP, ABHD2, ABHD6, ABI3, ABL1, ABL2, ABR, ACE, ACVR1B, ACVR1C, ACVRL1, ADA, ADAM10, ADAM15, ADAM17, ADAM8, ADAM9, ADARB1, ADGRA2, ADGRG1, ADIPOQ, ADORA1, ADORA3, ADRA2A, AGT,
AGTR2, AIF1, AJUBA, AKT1, AKT2, ALOX12, ALOX15B, AMOT, AMOTL1, ANGPT1, ANGPT2, ANGPT4, ANGPTL3, ANXA3, AP1AR, APC, APEX1, APOD, APOE, APOH, AQP1, ARAP3, ARHGAP4, ARHGAP5, ARHGDIA,
ARHGDIB, ARHGEF39, ARHGEF7, ARSB, ATP8A1, BAG4, BBS2, BBS4, BCAR1, BCAS3, BCL2, BCR, BDKRB1, BMERB1, BMP10, BMP2, BMP4, BMP5, BMPER, BMPR2, BRAF, BST2, C1QBP, C3AR1, C5,
C5AR2, CALR, CAMK1D, CAMK2D, CAPN7, CARMIL1, CATSPER1, CBLL1, CCBE1, CCL11, CCL19, CCL2, CCL20, CCL21, CCL24, CCL25, CCL26, CCL28, CCL3, CCL5, CCL7, CCN1, CCR1, CCR2, CCR7,
CCSAP, CD300A, CD74, CD81, CDH1, CDH13, CDK5, CDK6, CEMIP, CEP43, CFAP20, CGA, CHRD, CIB1, CITED2, CLIC4, CMKLR1, CNN2, COL18A1, COL1A1, COL3A1, CORO1A, CREB3, CRIPTO, CSF1,
CSF1R, CSNK2B, CTNNA1, CTSH, CX3CR1, CXCL1, CXCL10, CXCL11, CXCL12, CXCL13, CXCL16, CXCL2, CXCL3, CXCL5, CXCL6, CXCL8, CXCL9, CXCR2, CXCR3, CXCR4, CYP1B1, DAB2, DAB2IP, DACH1, DAG1,
DAPK3, DDR2, DIAPH1, DLC1, DLL4, DMTN, DOCK10, DPEP1, DPYSL3, DRD1, DRD2, ECM1, EDN1, EDN2, EDN3, EDNRA, EFNA1, EGFL7, EGFR, ELP1, ELP3, ELP5, ELP6, EMP2, ENG,
ENPP2, EPB41L5, EPHA1, EPHA2, ERBB4, ETS1, EVL, F10, F2R, F2RL1, F3, F7, FADD, FAM110C, FER, FES, FGF1, FGF10, FGF16, FGF18, FGF2, FGF4, FGF7, FGR, FLCN,
FLRT2, FLT1, FLT4, FOXC2, FOXF1, FOXP1, FSHB, FUZ, GAB1, GAS6, GATA3, GCNT2, GCSAM, GDF2, GLIPR2, GNA12, GNA13, GNRH1, GPER1, GPLD1, GPR173, GRB7, GREM1, GSN, GSX2,
GTPBP4, HACE1, HAS1, HAS2, HBEGF, HDAC5, HDAC6, HDAC7, HDAC9, HGF, HIF1A, HMGB1, HMOX1, HOXA7, HRAS, HRG, HSPA5, HSPB1, HYAL1, HYAL2, ICAM1, IFITM1, IFNG, IGF1, IGF1R,
IGFBP3, IGFBP5, IGSF8, IL1RN, IL23A, IL24, IL33, IL4, IL6, IL6R, ILK, INS, INSL3, INSR, IRS1, IRS2, ITGA2, ITGA2B, ITGA3, ITGA5, ITGAV, ITGB1, ITGB1BP1, ITGB3, JAG1,
JAG2, JAK2, JAM3, KANK1, KDR, KIF14, KIF20B, KIT, KLF4, KRIT1, KRT16, LAMA1, LAMA2, LAMA3, LAMA4, LAMA5, LAMB1, LBP, LDLRAD4, LEF1, LGALS3, LGR6, LMNA, LPAR1, LRP1,
LRRC15, LYN, MACF1, MADCAM1, MAGI2, MAP2K1, MAP2K2, MAP2K5, MAP3K1, MAPK1, MAPK14, MARVELD3, MCAM, MCC, MET, MIA3, MIEN1, MINK1, MKKS, MMP10, MMP14, MMP28, MMP3, MMP9, MMRN2,
MPP1, MSN, MTUS1, MYADM, MYLK, MYO1C, MYO1F, MYOC, NCKAP1L, NDRG4, NEXN, NF1, NF2, NHERF1, NISCH, NKD1, NKX2-1, NKX6-1, NOD2, NODAL, NOG, NOTCH1, NOX4, NR2E1, NR2F2,
NRP1, NRP2, NSMF, NTF3, NTN1, NTRK3, NUMB, OLFM1, OLFM4, ONECUT1, ONECUT2, OSBPL8, P2RY6, PADI2, PARD6B, PAX6, PBLD, PDCD10, PDCD6, PDE4D, PDGFA, PDGFB, PDGFRA, PDGFRB, PDPK1,
PDPN, PF4, PF4V1, PFN1, PFN2, PGAM4, PHLDA2, PHPT1, PIK3CD, PIK3R1, PIN1, PITX2, PKN1, PKN2, PKP2, PLA2G7, PLAU, PLCB1, PLCG1, PLET1, PLVAP, PLXNA1, PLXNA2, PLXNB2, PLXNB3,
PLXND1, PODN, PODXL, PPARD, PPBP, PPM1F, PRCP, PRKCA, PRKCE, PRKD1, PRKD2, PRKX, PROX1, PRR5L, PTEN, PTGER4, PTGS2, PTK2, PTK2B, PTP4A1, PTPN23, PTPRC, PTPRG, PTPRJ, PTPRK,
PTPRM, PTPRR, PTPRU, PYCARD, RAB11A, RAB25, RAB5A, RABGEF1, RAC1, RAC2, RACK1, RAF1, RAP2A, RAP2B, RAP2C, RAPGEF2, RARRES2, RCC2, RELN, RET, RETN, RFFL, RGCC, RHOA, RHOD,
RIGI, RIPK3, RNASE10, RNF20, RNF41, ROBO4, ROCK1, ROCK2, ROR2, RPS6KB1, RRAS, RRAS2, RREB1, S100A14, S100A7, S1PR1, SASH1, SCAI, SCARB1, SCRT1, SCRT2, SELE, SELP, SEMA3A, SEMA4A,
SEMA4D, SEMA5A, SEMA6D, SEMG1, SERPINB3, SERPINE1, SERPINE2, SERPINF1, SFRP1, SFRP2, SGK1, SH3BGRL3, SHH, SHTN1, SINHCAF, SLIT2, SMAD3, SMAD7, SMURF2, SNAI1, SNAI2, SORL1, SOX14, SOX9, SP100,
SPAG9, SPARC, SPATA13, SPHK1, SPINT2, SRC, SRCIN1, SRF, SRGAP1, SRGAP2, SRGAP2C, SRGAP3, SRPX2, SST, SSX2IP, STAT3, STC1, STK10, STK24, STRAP, STX4, SULF1, SUN2, SVBP, SYNE2,
TAC1, TACR1, TACSTD2, TBCCD1, TBX5, TCAF1, TCAF2, TEK, TFAP2A, TFF2, TGFB1, TGFB2, TGFBR2, TGFBR3, THBS1, THBS4, THY1, TIE1, TIMP1, TIRAP, TLR2, TMEM102, TNF, TNFAIP6, TNFRSF14,
TNFSF14, TP53INP1, TPM1, TRIB1, TRIM32, TRIP6, TWIST1, ULK4, UNC5C, UNC5D, USP17L2, UTS2, VASH1, VCL, VEGFA, VEGFC, VEGFD, VIL1, VTN, WAS, WASHC1, WASL, WDPCP, WNT11, WNT4,
WNT5A, WNT5B, WNT7A, XCL1, ZNF268, ZNF580, ZNF703, ZP3, ZSWIM6

Link: http://amigo.geneontology.org/amigo/term/GO:2000145
